# TG(20:2n6/24:1(15Z)/22:2(13Z,16Z))

Organism: Homo sapiens
Source: Harmonizome dataset HMDB Metabolites of Enzymes
Set type: metabolite
Association: protein-metabolite associations by manual literature curation
Measurement: association by literature curation

Genes (34):
APOA1, APOA4, APOA5, APOB, APOC3, APOE, CD36, CEL, CES1, CETP, CPT1A, CPT1B, CPT2, DGAT1, DGAT2, LIPA, LIPC, LIPE, LIPF, LIPG, LPL, MGLL, MOGAT1, MOGAT2, MOGAT3,
MTTP, P4HB, PLB1, PNLIP, PNLIPRP1, PNLIPRP2, PNPLA3, PNPLA4, SLC27A1

Link: http://www.hmdb.ca/metabolites/HMDB53449
